# Endothelial cell, Liver, Hepatocellular Carcinoma

Organism: Mus musculus
Source: CellMarker 2.0
Tissue: Liver
Condition: Hepatocellular Carcinoma

Marker genes (1):
- Pecam1 (platelet/endothelial cell adhesion molecule 1): experiment (PMID 32976798)

Cell Ontology: CL:0000115
Papers: Onco-fetal Reprogramming of Endothelial CellsDrives Immunosuppressive Macrophages inHepatocellular Carcinoma. Cell 2020 (PMID 32976798)
